Organism: Homo sapiens
Source: Harmonizome dataset GO Biological Process Annotations 2023
Set type: biological process
Association: gene-biological process associations from curated gene annotations
Measurement: association by literature curation

Genes (10):
- NFKBIA (NFKB inhibitor alpha)
- ITGAV (integrin subunit alpha V)
- NR1H3 (nuclear receptor subfamily 1 group H member 3)
- CRP (C-reactive protein)
- PPARG (peroxisome proliferator activated receptor gamma)
- TNF (tumor necrosis factor)
- PTPN2 (protein tyrosine phosphatase non-receptor type 2)
- NR1H2 (nuclear receptor subfamily 1 group H member 2)
- ITGB3 (integrin subunit beta 3)
- IL6 (interleukin 6)

Gene set: negative regulation of lipid localization
Link: http://amigo.geneontology.org/amigo/term/GO_1905953
